# Paneth Cell Intestinal Crypt Mouse

Organism: Mus musculus
Source: Enrichr library CellMarker 2024
Set type: marker genes of a cell type
Resource: http://bio-bigdata.hrbmu.edu.cn/CellMarker/

Genes (276):
Acly, Acsl5, Adcy6, Adgre5, Adgrl1, ADH1A, Agr2, Aldh1a1, Aldoa, Aldob, Alkbh6, Alpi, Amh, Ang, Angpt4, Anxa4, Apoa1, Apoa4, Apoc2, Apoc3, Arfgap3, Arhgap1, Atp1a1, Atp5f1b, Atp5if1,
Atp5mc3, Atp5pd, Atp5po, Atp6ap2, Atrx, Axin2, Bcl7a, Bpnt1, Brd3, Bri3bp, Bsg, Cbfa2t3, Cbx6, Ccdc141, Ccdc47, Ccl25, Cd24a, Cd63, Cfl1, Chgb, CKMT1B, Cldn15, Cln6, Cnot10, Cnot2,
Comt, Cox4i1, Cox6a1, Cox6b1, Cox7a2, Cox8a, Cpeb3, Creb3l1, Creb3l4, Crip1, Scp2, Cyb5r3, Dctn2, Ddr2, Ddx17, Dgat1, Dkc1, Dll1, Dll4, Dmbt1, Edn1, Eef1a1, Eef1b2, Eid1, Eif2b1,
Ern2, Esf1, Esyt2, Fabp1, Fabp2, Fam114a2, Fam117a, Fam20b, Fam220a, Fau, Fcgbp, Flna, Fth1, Fxr1, Fyco1, Gabarapl1, Gadd45b, Galnt12, Galnt4, Galnt7, Gapdh, Gdpd1, Gfus, Glmn, Cycs,
Gna11, Golm1, Gpd1, Gpx1, Gpx4, Gsta1, Gsta4, Gstm1, Gstm3, Gsto1, Guca2a, Guca2b, Hepacam2, Herpud1, Hmgcs1, Hpd, Hsp90ab1, Hspa5, Ints6, Itln1, Bri3, Ivns1abp, Kcnh3, Khk, Khsrp,
Kif11, Klf4, Klk1, KLK2, Krt19, Krt8, Lamc2, Ldb1, Ldha, Lgals12, Lrig1, Ly6e, Lypd8, Maged1, Marcks, Mast4, Matr3, Mbnl2, Mdh1, Mdh2, Mgam, Mgst3, Mmp7, Mon2, Mpp3,
Mrpl39, MT2A, Mta1, Mttp, Muc2, Nav1, Ndrg1, Ndrg2, Ndufa6, Nme3, Npc2, Nr6a1, Nupr1, Oat, P4hb, Pabpc1, Papss2, Pdcd2, Pdgfb, Pdia3, Pdlim1, Pdxdc1, Peli1, Pgam1, Phlda1,
Pigq, Pitpnc1, Pkm, Pms1, Pnrc1, Polr1d, Polr2k, Pou2af3, Prap1, Prelid1, Prr15, Prrc1, Ptprf, Ptpro, Pus7l, Qsox1, Rab3d, Rasa2, Rbfa, Rbm26, Rbm5, Reg3g, Reg4, Rnase1, Rnf20,
Rnf216, Rpl12, Rpl23, Rpl5, Rpl6, Rpl7, Rps23, Rps27a, Rps28, Rps8, Rps9, Sarnp, Selenom, Selenon, Selenop, SERF1A, Sfswap, Shtn1, Slc12a8, Slc25a4, Slc25a5, Slc38a1, Slc38a2, Slc41a1, Slc5a1,
Smim14, Smoc2, Snx10, Sox4, Sox9, Spdef, Spink4, Sptlc1, Srsf7, St6galnac2, Stk40, Stx3, Syne2, Syt7, Tax1bp1, Tceal9, Tcf4, Tead2, Tecpr1, Tfcp2l1, Tff3, Tkfc, Tle5, Tm4sf20, Tm4sf5,
Tmem120b, Tmem176b, Tmem59, Tmprss2, Tnfrsf21, Top1, Tpd52, Tpi1, Tpsg1, Tpt1, Trim8, Tspan1, Tspo, Ttc39c, Tug1, Txndc5, Ubn1, Ucp2, Uqcrq, Usp22, Wapl, Zc3h11a, Zc3h12a, Zdhhc14, Zfp148,
Zkscan14
